Therapeutic Target Database, clinical trial target

Drugs by highest clinical status
Phase 1: PAC1 (activator)
Investigative: 5-(piperidin-1-ylsulfonyl)indoline-2,3-dione (inhibitor); SJ-8002 (inhibitor); AZ10417808 (inhibitor); 2-phenethylisoquinoline-1,3,4-trione (inhibitor); 2-benzylisoquinoline-1,3,4-trione (inhibitor); 2-(4-methoxy-benzyl)isoquinoline-1,3,4-trione (inhibitor); 5-(azetidin-1-ylsulfonyl)indoline-2,3-dione (inhibitor); 2-allylisoquinoline-1,3,4-trione (inhibitor); 5-(azepan-1-ylsulfonyl)indoline-2,3-dione (inhibitor); 2-methylisoquinoline-1,3,4-trione (inhibitor); 2-(4-fluoro-benzyl)isoquinoline-1,3,4-trione (inhibitor); 5-(pyrrolidin-1-ylsulfonyl)indoline-2,3-dione (inhibitor); Ac-Asp-Glu-Val-Asp-CHO (inhibitor); PETCM (activator); Ac-DEVD-CHO (inhibitor); Glionitrin A (modulator); Isoquinoline-1,3,4(2H)-trione (inhibitor); M826 (inhibitor)

Function: At the onset of apoptosis it proteolytically cleaves poly(ADP-ribose) polymerase (PARP) at a '216-Asp-|-Gly-217' bond. Cleaves and activates sterol regulatory element binding proteins (SREBPs) between the basic helix-loop-helix leucine zipper domain and the membrane attachment domain. Cleaves and activates caspase-6, -7 and -9. Involved in the cleavage of huntingtin. Triggers cell adhesion in sympathetic neurons through RET cleavage. Involved in the activation cascade of caspases responsible for apoptosis execution.
EC number: EC 3.4.22.56
Class: Peptidase
Synonyms: Yama protein; SREBP cleavage activity 1; SCA-1; Protein Yama; Cysteine protease CPP32; Caspase 3; CPP32; CPP-32; CASP-3; Apopain
Gene: CASP3
Target: Caspase-3 (CASP3)
